Gene list: pyramidal neuron
Species: Homo sapiens
Database: Harmonizome dataset TISSUES Text-mining Tissue Protein Expression Evidence Scores
Description: A pyramidal cell is a multipolar neuron located in the hippocampus and cerebral cortex. These cells have a triangularly shaped soma, or cell body, a single apical dendrite extending towards the pial surface, multiple basal dendrites, and a single axon. (BRENDA Tissue and Enzyme Source Ontology, BTO_0003102)
Set type: tissue
Association: protein-tissue associations from automated text-mining of biomedical literature
Measurement: association by text-mining

Genes (671):
PVALB, CA4, CALB1, CALB2, GRIA1, CA1, BDNF, GAD2, SST, CA13, GRIN2B, HCN1, CHAT, GRM5, GRM1, GABBR1, RELN, HTR1A, GAD1, MAP2, MARCHF7, NPY, TAC1, CNR1, CCK,
FOS, GRIN2A, TBR1, RBFOX3, GRIK1, GRIA2, PDYN, KARS1, FEZF2, SLC17A7, SLC17A6, CHRNA4, GRIA4, NPS, SLC6A1, SLC32A1, ACHE, HCN2, SYP, CAMK2G, GPHN, CA3, SDF4, SATB2, TH,
GRM2, CA14, TACR1, NGF, NFKBIZ, PENK, BCL11B, MAPT, DLG4, EIF4G2, DCX, KCNQ2, GRIA3, CALM2, CALM1, CALM3, KCNC1, GFAP, NTF3, MGAM, APP, SYN1, GDF5, HPCA, COX5A,
GSX2, NRGN, NRG1, OPRM1, MECP2, ADORA1, SLC1A2, SCN8A, SCN1A, CREB1, NR3C1, NTF4, DRD2, HTT, AACS, TAP1, PAFAH1B1, EMX1, SLC1A1, CDK5, KCNQ3, KCNMA1, GAP43, DISC1, GRIN1,
ERBB4, RICTOR, CRH, GRM4, KCNA2, GRIK2, GRIN2D, AGPS, CASP3, PPP1R1B, INCA1, PPP1R9B, KCNA1, DTNA, JUN, CORT, GYPE, FMR1, GDNF, NGFR, GLS, TECTA, GRM7, NTS, DLX1,
SLC18A3, GABRD, MAP1B, MAP3K11, PSEN1, NECAB1, MAP4, SLC1A3, OTX1, GJD2, EFNA3, TRPC3, ANK3, GLS2, KALRN, HTR3A, DRD1, RTN4, CUX2, LRRTM2, DSCAM, KCNA4, CA12, TNR, PICK1,
GAL, HOMER1, AFDN, ADCY2, GRIN2C, NR3C2, SOD2, TRPC5, SOX5, AIF1, SCN3A, VIP, USP46, DNTT, NEUROD6, SLC17A8, CTNS, HSPA4, DNAH8, NLGN2, ESR1, NDUFB11, NEUROG2, RAC3, CUX1,
SYNPR, RAC1, CRMP1, AKT1, SV2A, SRC, SLC6A4, LGALS4, KCTD18, BOD1, RGS7, PLXNA3, PTPRZ1, ENO2, DNM2, NECTIN1, KCNQ5, EIF2AK3, RAB8B, CPN1, NTN1, ELL, DLX5, ITPR3, RPS3,
VSNL1, ZBTB20, ISL1, SEMA3A, PDE10A, GLB1, TRPC4, BSN, PAX6, NLGN3, NSF, BAX, PTGS2, FGF2, TRPV1, PORCN, GPM6A, NEFL, HCN4, ADA, ITPR1, MGLL, GABRA5, HPCAL1, DGCR8,
STMN2, MTOR, DTNBP1, PANX1, SPTBN4, GRM8, ARC, EFR3A, CRHR1, KCNIP4, ICAM5, BCHE, NOTCH1, ASCL1, GRIK4, FAAH, APOE, SLC30A3, SYNGAP1, PNOC, DSCAML1, DBN1, CELF4, NCAM1, CNTN2,
NES, NOL12, SLC12A1, DECR1, LRRTM1, RGS4, PSEN2, SLC4A8, CA2, ESR2, ADCYAP1, BCS1L, KCNH3, LIN7B, PREP, FOXG1, SP8, SSTR1, TAOK2, AUTS2, CACNG5, KCNN3, FOXP1, CNTN6, RYR1,
NETO1, NECAB3, LHX5, DLG1, CDH2, PTK2B, SSTR2, SEMA4G, LXN, IGF1, KCNAB1, PLAAT5, ACTN2, SEMA6C, CHRNA7, TRAK2, CAST, SYNPO, GNAQ, THY1, PTN, TUBA1A, DSE, BACE1, DOCK7,
ACD, GPR88, GLUL, LRP8, SRR, VLDLR, SCGN, UNC5D, EPHB3, PRKCI, ZNF345, AGO1, CDH8, GALR1, SHH, CHRM1, EPHA4, LHX6, NDFIP1, PLXNA4, SV2B, CNTF, ALG10, KCNJ9, CPE,
AKAP7, DGKB, RLN3, KCNB2, CAMK2A, KCNK9, NETO2, CLU, CPSF4, LRRTM4, TMEM11, ADGRA1, PPP1R12A, SCG2, HRH3, B3GNT1, ADAP1, DPP6, DBH, SYT1, CCKBR, ZACN, KCNV1, NRTN, AHSG,
DRD4, CNOT2, CDC42, CELSR3, NECAB2, MICAL1, KCNC2, FEM1C, ALDH5A1, KCTD8, NKX2-1, SSTR4, HTR2C, SCN1B, DNAAF4, BCAN, B4GALNT1, NRP2, GPR155, SERPINE2, SOCS2, DCDC2, SHISA9, KCNK5, MAOB,
PLXND1, NEFM, CC2D1B, UBE3A, SEMG1, SLC4A10, PTX4, PLK2, TEX2, PRNP, MAPK10, PARP2, SHANK3, SV2C, APOD, CSN1S1, NRCAM, KCNH5, TRPV4, FYN, SVOP, SEMA3F, CDK16, CHGB, RBM10,
YTHDC1, CPLX2, PRSS12, SLC38A1, CTSD, GPR176, ADORA2A, FOXP2, PAK3, RGS14, YIF1B, MAPK8, TAMALIN, ADK, TXN2, DDN, NEUROD1, KCNN2, SULT2A1, STAU1, CELSR2, NXF5, CPEB2, ITPKB, YY1AP1,
LRRK2, DAD1, CDC42EP4, RHOQ, ROBO1, TPH1, ZMYND19, SPTAN1, NXPH4, GJA1, SLC39A3, SEZ6, INS, PEBP1, COA8, RAPGEF2, ARHGEF9, RND2, PPP1R1A, P2RX2, CHMP2B, GSK3B, PTBP1, DPYSL5, PLAT,
CDC42EP3, CALY, CASK, TSC2, PAM, CLSTN3, TYRO3, NTAN1, KCNA6, KIF17, DACT1, SPOCK1, NTRK2, P2RX7, KCNK3, AVPR1B, AKAP6, GNA15, PREPL, GBP3, GNA11, TFAP2E, PNPO, GPX1, PGLYRP3,
TUBA1C, LGI1, CLTC, PHF1, FOSB, SNTG2, STXBP5L, GPX5, AAK1, CYP46A1, MNX1, SNAP25, KCNJ12, MADD, MFN1, EFNA2, CTXN2, GPX4, KCNJ2, RCOR2, CHGA, ABAT, CNTFR, HCRT, HDC,
CAMK4, TSN, EPHA5, PCDH11Y, MEA1, SLC38A2, NELL2, JAKMIP1, ASIC1, TENM1, CHN1, CTBS, RGS10, HTR5A, NOS1, PCDH11X, EOMES, POMC, ADRA2C, ATP2A3, KDM5C, DOP1B, MOB4, ARX, NEFH,
TSNAX, STEAP2, IARS1, ABI3BP, TSPO, NCAN, PRDX3, NIPSNAP1, RASGRP1, TRPC6, NTN4, HMOX1, MAZ, ADRA2A, CDH7, IL1B, DCPS, KIF20B, EPHA7, PEX5L, ATL1, CDH4, RORB, CAGE1, NEXN,
KCNH4, ATOX1, SRPX2, MCHR1, PSENEN, TP53, HYCC1, SLC17A5, HCN3, MEIS2, PPM1F, HTR4, SGK1, ADORA3, ZNF503, LSM10, GNPTAB, RAB3A, MFSD8, STXBP1, TACR3, EPHB2, WNK2, TARP, SHANK2,
STRN4, SLC6A2, PDXK, DCC, ZBTB18, TRAK1, HLA-DOB, LATS1, ARHGAP44, POU4F2, CLCN2, AQP4, ADAM23, FAIM2, ITPKA, ZFP64, CDH19, NPAS4, CTSS, CNTNAP2, BCL2L1, FGFR1, MAP1A, ABLIM1, GABARAP,
ENTPD5, IGSF9, RALB, DRAXIN, CTNNA2, TFIP11, SPOCK3, KCNJ11, EN1, XPR1, ATP2B3, ALB, QPCT, LHX8, APEH, CALCA, TRHDE, CHRM4, TMEFF1, SYT4, PPP1R9A, KCNH1, PTPA, SLC35D3, VIPR1,
FGF1, SLC6A6, OPRL1, TNF, PLXDC2, S100B, CPA6, NDUFAB1, JPH3, PRKAR2B, L1CAM, GCKR, APBB2, CAMKK2, CXCL12, CAMK2B, GALR2, PDE4A, UNC5C, GRIN3A, CRYGD, SOX1, RCOR1, NEUROD2, PANX2,
DPYSL3, HAP1, MKLN1, SNAP23, CARTPT, CMC2, ELANE, LHB, CASP9, SEPTIN7, KCTD12, MAOA, KCNJ3, ENDOG, BEST1, MDGA1, SRGAP1, NELFB, PTCH1, GRP, SPOCK2
